Organism: Rattus norvegicus
Source: Rat Genome Database disease ontology annotations
Evidence codes: ISO sequence orthology

Genes annotated directly (1):
- Il6 (interleukin 6): ISO from CTD PMID:15182131

Further genes annotated to more specific terms (7):
Ar, Arid2, Cabin1, Kmt2b, Mpeg1, Runx1, Tcf3

Disease: Castleman disease
A lymphoproliferative syndrome characterized by one or more enlarged lymph nodes containing cells with hyaline-vascular, plasmacytic, or mixed appearance microscopically.
Identifier: DOID:0111157
Synonyms: Angiofollicular Ganglionic Hyperplasia; angiofollicular lymph hyperplasia; Angiofollicular Lymph Node Hyperplasia; Angiofollicular Lymphoid Hyperplasia; Castleman's Disease; Castleman's Tumor
Parent terms: is a lymphoproliferative syndrome
Child terms with annotated genes: multicentric Castleman disease (7)
